Organism: Mus musculus
Source: Gene Ontology annotations
Aspect: biological process
Evidence codes: IEA electronic annotation; IGI genetic interaction; IMP mutant phenotype

Genes annotated directly (3):
- Lats1 (large tumor suppressor): acts upstream of or within, IGI with Lats2 PMID:23824537 | involved in, IEA
- Lats2 (large tumor suppressor 2): acts upstream of or within, IGI with Lats1 PMID:23824537 | involved in, IEA
- Sox17 (SRY (sex determining region Y)-box 17): acts upstream of or within, IMP (occurs in embryo) PMID:21146513

GO term: inner cell mass cellular morphogenesis
The morphogenesis of cells in the inner cell mass.
Identifier: GO:0001828
Parent terms: is a cell morphogenesis; is a embryonic morphogenesis; part of inner cell mass cell differentiation
